Organism: Dictyostelium discoideum
Source: Gene Ontology annotations
Aspect: biological process
Evidence codes: IBA biological aspect of ancestor

Genes annotated directly: involved in, IBA (9):
ctrB, DDB_G0287423, DDB_G0287303, DDB_G0292884, ctrC, ctrA, DDB_G0287425, DDB_G0271894, DDB_G0287301

Further genes annotated to more specific terms (11):
DDB_G0276259, mcfY, DDB_G0293074, mcfL, mcfS, DDB_G0275297, DDB_G0291107, mcfD, DDB_G0268228, ctns, mcfO

GO term: amino acid transport
The directed movement of amino acids, organic acids containing one or more amino substituents, into, out of or within a cell, or between cells, by means of some agent such as a transporter or pore.
Identifier: GO:0006865
Parent terms: is a transport
Child terms with annotated genes: amino acid transmembrane transport (20); acidic amino acid transport (1); basic amino acid transport (3); neutral amino acid transport (1); L-amino acid transport (7); ornithine transport (4)
